DHRS2 (Homo sapiens): relations recorded in curated interaction databases

DHRS2 interacts with ACSF2 (BioGRID) [PMID 33961781]; ACTB (IntAct) [PMID 15047060]; AKT1 (HPRD) [PMID 11438723]; AMMECR1L (IntAct/BioGRID) [PMID 30021884]; ANAPC15 (IntAct/BioGRID) [PMID 26496610]; ANXA1 (IntAct) [PMID 15047060]; ANXA2 (IntAct) [PMID 15047060]; ANXA6 (IntAct) [PMID 15047060]; AP3S1 (IntAct/BioGRID) [PMID 28514442, 33961781]; APPBP2 (IntAct/BioGRID) [PMID 25416956]; ARRB1 (IntAct/BioGRID) [PMID 17620599]; ASB15 (BioGRID) [PMID 24337577]; ASB18 (BioGRID) [PMID 24337577]; ATG16L1 (BioGRID) [PMID 37689310]; ATP5F1A (IntAct) [PMID 15047060]; ATPAF1 (BioGRID) [PMID 33961781]; CCDC14 (IntAct/BioGRID) [PMID 30021884]; CCDC141 (IntAct/BioGRID) [PMID 30021884]; CD4 (IntAct/BioGRID) [PMID 15047060]; CD44 (IntAct/BioGRID) [PMID 28514442, 33961781]; CD6 (BioGRID) [PMID 33961781]; CDC42 (HPRD) [PMID 11438723]; CDC73 (BioGRID) [PMID 27462432]; CDK1 (HPRD) [PMID 12586835]; CFTR (IntAct) [PMID 26618866].
DHRS2 interacts with CLP1 (IntAct/BioGRID) [PMID 30021884]; COASY (HPRD) [PMID 15589845]; COP1 (BioGRID) [PMID 37689310]; CPS1 (BioGRID) [PMID 33961781]; CSNK2B (HPRD) [PMID 16895915]; DCAF4 (BioGRID) [PMID 37689310]; DDA1 (BioGRID) [PMID 37689310]; DDX23 (IntAct/BioGRID) [PMID 30021884]; DDX3X (IntAct) [PMID 15047060]; DDX5 (IntAct) [PMID 15047060]; DET1 (BioGRID) [PMID 37689310]; DNAH3 (IntAct/BioGRID) [PMID 30021884]; DVL2 (BioGRID) [PMID 36398662]; EEF1B2 (IntAct) [PMID 15047060]; EEF2K (HPRD) [PMID 11500364]; EGFR (BioGRID) [PMID 25754235]; EIF3B (IntAct/HPRD) [PMID 15047060, 16286006]; EIF3C (IntAct/HPRD) [PMID 15047060, 16286006]; EIF3D (IntAct) [PMID 15047060]; EIF3E (IntAct) [PMID 15047060]; EIF3I (IntAct) [PMID 15047060]; EIF3K (IntAct) [PMID 15047060]; EIF3M (IntAct) [PMID 15047060]; EIF4A2 (IntAct) [PMID 15047060]; EIF4B (HPRD) [PMID 16763566].
DHRS2 interacts with EIF4EBP1 (HPRD) [PMID 11438723]; ELOVL4 (IntAct/BioGRID) [PMID 30021884]; ENO1 (IntAct) [PMID 15047060]; ENPP3 (IntAct/BioGRID) [PMID 30021884]; ESR1 (IntAct/BioGRID) [PMID 31527615]; ESR2 (BioGRID) [PMID 29509190]; EXOSC5 (IntAct/BioGRID) [PMID 21988832]; FARSB (IntAct) [PMID 15047060]; FBXL18 (IntAct/BioGRID) [PMID 30021884]; FBXL19 (IntAct/BioGRID) [PMID 30021884]; FBXO7 (BioGRID) [PMID 27503909]; FBXW7 (BioGRID) [PMID 33658012]; FGF11 (BioGRID) [PMID 28027390]; GAPDH (IntAct) [PMID 15047060]; GMEB1 (IntAct/BioGRID) [PMID 28514442, 33961781]; GNAI2 (IntAct) [PMID 15047060]; GNB2 (BioGRID) [PMID 37689310]; H2AB2 (BioGRID) [PMID 33961781]; H2AB3 (BioGRID) [PMID 33961781]; H2BC10 (IntAct) [PMID 15047060]; H2BC4 (IntAct) [PMID 15047060]; H2BC6 (IntAct) [PMID 15047060]; H2BC7 (IntAct) [PMID 15047060]; H2BC8 (IntAct) [PMID 15047060]; HADHA (BioGRID) [PMID 33961781].
DHRS2 interacts with HBA1 (BioGRID) [PMID 26186194]; HBA2 (BioGRID) [PMID 26186194]; HBB (IntAct/BioGRID) [PMID 26186194, 28514442]; HEATR3 (BioGRID) [PMID 33961781]; HIRA (BioGRID) [PMID 33961781]; HNRNPA1 (IntAct) [PMID 15047060]; HNRNPA2B1 (IntAct) [PMID 15047060]; HNRNPD (IntAct) [PMID 15047060]; HNRNPH1 (IntAct) [PMID 15047060]; HSP90AA1 (IntAct) [PMID 15047060]; HSP90AB1 (IntAct) [PMID 15047060]; HSPA8 (IntAct) [PMID 15047060]; HSPD1 (IntAct) [PMID 15047060]; HULC (BioGRID) [PMID 32572027]; IVL (IntAct/BioGRID) [PMID 30021884]; KPNB1 (IntAct) [PMID 15047060]; LCK (IntAct) [PMID 15047060]; LRPPRC (IntAct) [PMID 15047060]; MAP7D2 (IntAct/BioGRID) [PMID 30021884]; MAPK1 (HPRD) [PMID 12054624]; MAPK3 (HPRD) [PMID 11279232]; MAPK8 (HPRD) [PMID 11279232]; MAPK9 (HPRD) [PMID 11279232]; MAPT (HPRD) [PMID 16364302]; MCCC1 (BioGRID) [PMID 33961781].
DHRS2 interacts with MCM2 (BioGRID) [PMID 25963833]; MDM2 (BioGRID) [PMID 20547751]; MINDY4 (BioGRID) [PMID 29795372]; MME (IntAct) [PMID 15047060]; MTIF2 (BioGRID) [PMID 33961781]; MTOR (HPRD) [PMID 11914378]; MYBL2 (IntAct/BioGRID) [PMID 30021884]; MYC (BioGRID) [PMID 29467282]; MYL12A (IntAct) [PMID 15047060]; MYL6 (IntAct) [PMID 15047060]; MZF1 (BioGRID) [PMID 33961781]; NAF1 (IntAct/BioGRID) [PMID 26496610]; NCBP1 (HPRD) [PMID 10973943]; NCL (IntAct) [PMID 15047060]; NEK6 (HPRD) [PMID 11516946]; NHERF1 (BioGRID) [PMID 33961781]; NPM1 (IntAct) [PMID 15047060]; PASK (BioGRID) [PMID 33961781]; PDK1 (HPRD) [PMID 11279232]; PDPK1 (HPRD) [PMID 11438723]; PER3 (IntAct/BioGRID) [PMID 30021884]; PHB1 (IntAct) [PMID 15047060]; PHTF2 (IntAct/BioGRID) [PMID 30021884]; PIK3CA (HPRD) [PMID 11279232]; PIN1 (HPRD) [PMID 19168580].
DHRS2 interacts with POLDIP3 (HPRD) [PMID 15341740]; PPME1 (BioGRID) [PMID 26499835]; PPP1R9A (HPRD) [PMID 12052877]; PPP1R9B (HPRD) [PMID 9653190]; PPP2CA (HPRD) [PMID 11438723]; PREPL (BioGRID) [PMID 33961781]; PRKN (BioGRID) [PMID 35256949]; PYHIN1 (BioGRID) [PMID 28077445]; RAC1 (HPRD) [PMID 11438723]; RACK1 (IntAct) [PMID 15047060]; RAF1 (BioGRID) [PMID 36244648]; RAN (IntAct) [PMID 15047060]; RBBP7 (BioGRID) [PMID 37689310]; RIGI (BioGRID) [PMID 32513696]; RNF144A (BioGRID) [PMID 29212245]; RPL11 (IntAct) [PMID 15047060]; RPL18 (IntAct) [PMID 15047060]; RPL22 (IntAct) [PMID 15047060]; RPL7 (IntAct) [PMID 15047060]; RPL7A (IntAct) [PMID 15047060]; RPLP0 (IntAct) [PMID 15047060]; RPLP1 (IntAct) [PMID 15047060]; RPS10 (IntAct) [PMID 15047060]; RPS12 (IntAct) [PMID 15047060]; RPS13 (IntAct) [PMID 15047060].
DHRS2 interacts with RPS18 (IntAct) [PMID 15047060]; RPS19 (IntAct) [PMID 15047060]; RPS24 (IntAct) [PMID 15047060]; RPS3A (IntAct) [PMID 15047060]; RPS4X (IntAct) [PMID 15047060]; RPS6 (HPRD) [PMID 11438723]; RPS7 (IntAct) [PMID 15047060]; RPS8 (IntAct) [PMID 15047060]; RPS9 (IntAct) [PMID 15047060]; RPSA (IntAct) [PMID 15047060]; RPTOR (HPRD) [PMID 12150926]; SAFB2 (IntAct/BioGRID) [PMID 30021884]; SDC1 (IntAct/BioGRID) [PMID 28514442, 33961781]; SDC2 (IntAct/BioGRID) [PMID 28514442, 33961781]; SDC4 (BioGRID) [PMID 33961781]; SI (IntAct/BioGRID) [PMID 30021884]; SMC6 (IntAct/BioGRID) [PMID 30021884]; SMU1 (BioGRID) [PMID 37689310]; SSRP1 (IntAct) [PMID 15047060]; STAU1 (BioGRID) [PMID 36232890]; STK11 (HPRD) [PMID 11297520]; STMN2 (IntAct/BioGRID) [PMID 30021884]; TACC3 (IntAct/BioGRID) [PMID 26496610]; TARS2 (BioGRID) [PMID 33961781]; TCEA2 (IntAct/BioGRID) [PMID 21988832].
DHRS2 interacts with TCERG1 (IntAct/BioGRID) [PMID 30021884]; TERT (HPRD) [PMID 15843522]; TMEFF1 (IntAct/BioGRID) [PMID 26186194, 28514442, 33961781]; TMLHE (BioGRID) [PMID 33961781]; TNPO1 (IntAct) [PMID 15047060]; TRAF4 (HPRD) [PMID 12801526]; TRMT13 (IntAct/BioGRID) [PMID 30021884]; TUBA1A (IntAct) [PMID 15047060]; TUBB (IntAct) [PMID 15047060]; UBB (IntAct) [PMID 15047060]; UBE2O (BioGRID) [PMID 36273042]; VDAC1 (IntAct) [PMID 15047060]; VDAC2 (IntAct) [PMID 15047060]; VDAC3 (IntAct) [PMID 15047060]; VIM (IntAct) [PMID 15047060]; WDR76 (BioGRID) [PMID 31353912]; WWP2 (BioGRID) [PMID 31048545]; XPO1 (HPRD) [PMID 16895915]; YBX1 (IntAct) [PMID 15047060]; ZHX2 (IntAct/BioGRID) [PMID 21988832]; ZNF724 (IntAct/BioGRID) [PMID 30021884]; ZRANB1 (BioGRID) [PMID 35944360].